Organism: Homo sapiens
Source: DSigDB
Evidence: ChEMBL activity

Targets (1):
- CYP3A4 (cytochrome P450 family 3 subfamily A member 4): Potency 199.5 nM

Compound: Oxiconazole nitrate
